# MP_ABNORMAL_CORPUS_LUTEUM_MORPHOLOGY

Organism: Mus musculus
Source: MSigDB 2026.2.Mm, Mammalian Phenotype Ontology

any structural anomaly of the yellow endocrine body formed in the ovary after follicle rupture

Members (107):
- Npr2 (natriuretic peptide receptor 2)
- Cdk4 (cyclin dependent kinase 4)
- Esr2 (estrogen receptor 2 (beta))
- Cftr (CF transmembrane conductance regulator)
- Fshb (follicle stimulating hormone beta)
- Edn2 (endothelin 2)
- Pcyt1b (phosphate cytidylyltransferase 1, choline, beta isoform)
- Csf1 (colony stimulating factor 1 (macrophage))
- Gja1 (gap junction protein, alpha 1)
- Galt (galactose-1-phosphate uridyl transferase)
- Herc2 (HECT and RLD domain containing E3 ubiquitin protein ligase 2)
- Clpp (caseinolytic mitochondrial matrix peptidase proteolytic subunit)
- Sirt1 (sirtuin 1)
- Six6 (sine oculis-related homeobox 6)
- Camk4 (calcium/calmodulin-dependent protein kinase IV)
- Arid5b (AT-rich interaction domain 5B)
- Acsl4 (acyl-CoA synthetase long-chain family member 4)
- Chst8 (carbohydrate sulfotransferase 8)
- Afp (alpha fetoprotein)
- Gja4 (gap junction protein, alpha 4)
- Apc (APC, WNT signaling pathway regulator)
- Nupr1 (nuclear protein transcription regulator 1)
- Fancc (Fanconi anemia, complementation group C)
- Magel2 (MAGE family member L2)
- Lhb (luteinizing hormone beta)
- Il33 (interleukin 33)
- Star (steroidogenic acute regulatory protein)
- Hsd17b1 (hydroxysteroid (17-beta) dehydrogenase 1)
- Tiparp (TCDD-inducible poly(ADP-ribose) polymerase)
- Ahr (aryl-hydrocarbon receptor)
- Ybx2 (Y box protein 2)
- Sgpl1 (sphingosine phosphate lyase 1)
- Cyp11b1 (cytochrome P450, family 11, subfamily b, polypeptide 1)
- Efna5 (ephrin A5)
- Vgf (VGF nerve growth factor inducible)
- Mir505 (microRNA 505)
- Fshr (follicle stimulating hormone receptor)
- Olfm1 (olfactomedin 1)
- Lhcgr (luteinizing hormone/choriogonadotropin receptor)
- Ewsr1 (Ewing sarcoma breakpoint region 1)
- Ptgs1 (prostaglandin-endoperoxide synthase 1)
- Cpeb3 (cytoplasmic polyadenylation element binding protein 3)
- Tnfaip3 (tumor necrosis factor, alpha-induced protein 3)
- Egr1 (early growth response 1)
- Ghr (growth hormone receptor)
- Ccs (copper chaperone for superoxide dismutase)
- Lepr (leptin receptor)
- Nhlh2 (nescient helix loop helix 2)
- Cebpb (CCAAT/enhancer binding protein beta)
- Rad51c (RAD51 paralog C)
- Hsf2 (heat shock factor 2)
- Cdk2 (cyclin dependent kinase 2)
- Cacnb4 (calcium channel, voltage-dependent, beta 4 subunit)
- Prokr2 (prokineticin receptor 2)
- Nos3 (nitric oxide synthase 3, endothelial cell)
- Ptgs2 (prostaglandin-endoperoxide synthase 2)
- Prkaa1 (protein kinase, AMP-activated, alpha 1 catalytic subunit)
- Ptger2 (prostaglandin E receptor 2 (subtype EP2))
- Slx4 (SLX4 structure-specific endonuclease subunit)
- Npc1 (NPC intracellular cholesterol transporter 1)
- Wdr11 (WD repeat domain 11)
- Lats1 (large tumor suppressor)
- Fzd4 (frizzled class receptor 4)
- Lrrc8a (leucine rich repeat containing 8A VRAC subunit A)
- Akt2 (Akt serine/threonine kinase 2)
- Ntmt1 (N-terminal Xaa-Pro-Lys N-methyltransferase 1)
- Gabrb1 (gamma-aminobutyric acid type A receptor subunit beta 1)
- Prop1 (paired like homeodomain factor 1)
- Hpgd (hydroxyprostaglandin dehydrogenase 15 (NAD))
- Lep (leptin)
- Kiss1r (KISS1 receptor)
- Acvr2a (activin receptor IIA)
- Gnrhr (gonadotropin releasing hormone receptor)
- Nr1h3 (nuclear receptor subfamily 1, group H, member 3)
- Nos1 (nitric oxide synthase 1, neuronal)
- Zc3hc1 (zinc finger, C3HC type 1)
- Fmr1 (fragile X messenger ribonucleoprotein 1)
- Thumpd1 (THUMP domain containing 1)
- Ggt1 (gamma-glutamyltransferase 1)
- Oas1d (2'-5' oligoadenylate synthetase 1D)
- Adrm1 (adhesion regulating molecule 1 26S proteasome ubiquitin receptor)
- Aqp8 (aquaporin 8)
- Crtc1 (CREB regulated transcription coactivator 1)
- Abhd2 (abhydrolase domain containing 2)
- Tgfbr3l (transforming growth factor, beta receptor III-like)
- Gas2 (growth arrest specific 2)
- Pgr (progesterone receptor)
- Cdkn1b (cyclin dependent kinase inhibitor 1B)
- Irs2 (insulin receptor substrate 2)
- Tac2 (tachykinin 2)
- Nr2c2 (nuclear receptor subfamily 2, group C, member 2)
- Cga (glycoprotein hormones, alpha subunit)
- Tmco1 (transmembrane and coiled-coil domains 1)
- Aqp4 (aquaporin 4)
- Mark2 (MAP/microtubule affinity regulating kinase 2)
- Cyp19a1 (cytochrome P450, family 19, subfamily a, polypeptide 1)
- Grem2 (gremlin 2, DAN family BMP antagonist)
- Sod1 (superoxide dismutase 1, soluble)
- Ubb (ubiquitin B)
- Hfm1 (helicase for meiosis 1)
- Ddr2 (discoidin domain receptor family, member 2)
- Esr1 (estrogen receptor 1 (alpha))
- Cyp27b1 (cytochrome P450, family 27, subfamily b, polypeptide 1)
- Mlh1 (mutL homolog 1)
- Fancl (Fanconi anemia, complementation group L)
- Cacna2d2 (calcium channel, voltage-dependent, alpha 2/delta subunit 2)
- Gdf9 (growth differentiation factor 9)

Exact source: MP:0002679
